Organism: Homo sapiens
Source: Harmonizome dataset DISEASES Text-mining Gene-Disease Association Evidence Scores
Set type: disease
Association: gene-disease associations from automated text-mining of biomedical literature
Measurement: association by text-mining

Genes (262):
INS GCG DPP4 POMC PPY ABCC8 SST IGF1 GHRH KCNJ11 G6PC1 GLP1R IGF2 TRH CRH GCK INSR GLUD1 PRL HADHA GAST GIP IGFBP3 ACADVL HMGCL
GH1 HADH IAPP GLS2 PC GNRH1 AVP PYGL AGL SLC2A2 PYGB SLC37A4 HBA1 HBA2 PYGM HK1 GCGR NPY SLC2A1 CPT1A IGFBP1 FBP1 ALB SLC16A7 FFAR1
CPT2 SLC16A1 GYS2 SLC25A20 GHRL FOS SLC5A2 IGFBP2 LEP ACADS MUL1 REN CYP2C9 GCKR ETFDH SLC22A5 MEN1 ACADM HCRT ACE HNF4A MC2R DLL1 GAL NR3C1
GHR KCNJ8 MPI DBH KCNJ12 F2 NPS GK PFKM MLYCD OXCT1 COASY GPR119 GOT2 HNF1A CSH2 TNF DPP9 PNMT GOT1 CSH1 CHGA GPR142 PHKG2 PHKB
DPP8 PER2 PRG4 PER1 TH IL6 ALDOB LHX4 PCK2 UCP2 SLC25A13 DGUOK PPIG PCSK2 CCK TEAD2 PPARA PROP1 SPATA21 CORT CYP2C8 GCDH ETFB ACAT1 PHKA2
PITPNA CALCA ALPG ALPP ALPL FOXA3 ACAD9 PCK1 ACAT2 CDKN1C PPARG FOXM1 UQCC3 MPV17 SERPINA6 HESX1 IL1B LHX3 GRP GGT1 AKT1 POU1F1 LRRC4C GHRHR NR0B1
RRAGA STX8 CPT1C PPP1R3F TAP1 GFM1 SULT2A1 PTH NR3C2 GHSR IRS1 MLN HAND2 H6PD TF CRHR1 GPR83 ALDOC PER3 HADHB IGF1R EPHA5 ADCYAP1 PDX1 TLCD4
SLC30A3 CRP NEIL3 FOXO1 CGA ADRB2 TXNIP POLG SMUG1 SREBF1 CRHR2 MBOAT4 MLX PYY FOXA2 LPL ACAA2 LRBA ATIC AKR1B1 NRK DNAH8 DECR1 HMGCS2 GPX5
SOD2 DDC GAD2 GPX4 IGFBP6 AFP SLC8B1 AVPR1B PGM1 VIP HINT2 GPX1 AGRP PIK3C2A PKLR CHKB GBE1 NTS ADORA1 MTOR IL1A SIK3 ALLC AKT2 NGF
SLC37A3 MEGF6 GRIP1 SCG5 AMY2A ETFA CRAT HACL2 SIRT6 FBP2 GHDC ZDHHC23 CA1 RAPGEF4 CASP3 PAQR7 GCSAM FOCAD GIPR ALDOA TTC19 F3 SMR3A PDK2 COG2
GBP3 MMD MC4R SLC2A11 UQCRB PKM SLC17A6 OPRM1 TPTE WWOX OGDH STAR

Set: hypoglycemia
